Phenotype: decreased mitochondrial genome maintenance
Species: Schizosaccharomyces pombe
Database: PomBase single-locus phenotype annotations
Description: A cellular process phenotype observed in the vegetative growth phase of the life cycle in which the occurrence of mitochondrial genome maintenance is decreased.
Identifier: FYPO:0000492
Synonyms: decreased mitochondrial genome maintenance during vegetative growth; reduced mitochondrial genome maintenance
Parent terms: is a abnormal mitochondrial genome maintenance

Genes whose perturbation gives this phenotype (1):
- msp1 (dynamin family GTPase Msp1): msp1-K276A (amino_acid_mutation, Overexpression, microscopy) PMID:15710398; msp1delta100 (partial_amino_acid_deletion, Overexpression, microscopy) PMID:15710398; msp1delta50 (partial_amino_acid_deletion, Overexpression, microscopy) PMID:15710398
